Organism: Homo sapiens
Source: Harmonizome dataset TargetScan Predicted Nonconserved microRNA Targets
Set type: microRNA
Association: target gene-microRNA associations predicted using nonconserved miRNA seed sequences
Measurement: association by computational motif search

Genes (555):
CYP3A5, DRC4, ZNF780B, DSP, PPARA, ANKRD42, TENT5D, RTP4, GLUD1, TTR, PLXNA4, DNAJA2, GPR63, LYZL4, SLCO1C1, GDA, SLC25A13, VPS36, RAD1, TEDC2, BID, DTD1, ACADM, CPQ, IVNS1ABP,
ENO4, RGL1, RNF103, PHF8, UPK2, GAB1, JAK2, SLC25A43, POU2AF1, PKDREJ, NMD3, GREB1, CDH1, SCARB2, CBFB, ZNF595, NMT2, POU1F1, HSD17B6, OR7D2, POLR3K, TNFRSF17, KTI12, SEC22C, CALML4,
PAK1IP1, CYP3A4, MRPL47, RTL4, CBLN4, SLC12A2, IDE, AHCY, OAS2, PIK3R3, CCDC144NL, ZNF561, MFAP5, ZNF662, TMEM218, ERP44, FMO3, LIX1L, TSEN15, CYLD, R3HDM1, MEST, MCM4, HRH1, ITGA4,
NTRK2, ZNF512, ZNF446, PTH, TIMM10, CRIPT, DCDC2, AIFM2, ZNF518A, RPL27A, NT5C2, KRT20, RBM11, LCE2A, ACAD8, CIRSR, SELPLG, ABRAXAS2, CATSPERT, DCHS2, API5, UTRN, MSH4, CRYGB, ESR1,
INPP5F, STARD3, USP9Y, CAPZA2, SNAPC3, CCDC102B, SULT1E1, DPY19L1, PMAIP1, TBC1D9, RPL7L1, KLHDC10, MEGF10, KBTBD8, GUCY1A2, IFT70A, CEP128, SEH1L, GPC3, RRN3, ZNF23, GTF2IRD2B, AGBL4, RUFY3, CD302,
TAOK1, TTC31, BAALC, PAPLN, VIPR2, SYT14, MEX3C, ACSL6, ZNF195, LGI2, PGA5, GLRA2, MFAP3L, LY75-CD302, COMMD8, SAMD12, AP1AR, IKZF4, RNF135, RIPK2, STATH, MPV17L, FRMD6, UBR3, ATP6V1G1,
PCM1, UNC5C, GLRA3, RALA, FAM120AOS, CNGB1, FBXO48, GRIA1, ZNF596, DLG4, KRTAP4-6, ZFP36L2, LYZ, SRP72, NUSAP1, ZMYM4, SH3BP5, DKK2, GTF2IRD2, KHDRBS1, PDE7A, ITGA2, INPP4A, F5, SPAG1,
PRP4K, TMBIM6, TATDN1, PGA3, CLXN, MRS2, IL20RA, MSH3, WFDC2, DEPDC1, PGA4, EBF1, CCDC186, MRPS10, PHF2, VMA21, GAREM2, ST3GAL5, MKRN1, SCGB2A1, SOWAHA, HSPA4L, PCLO, SPRING1, NT5E,
ALG13, WWP1, INTS5, ERH, APC, ZCCHC7, NRIP1, ACOT12, PTK2, TMEM35B, ICE1, SSU72, TRIM60, SRD5A1, PCDHA9, CKAP2, MED4, TMEM45B, COPS2, MAP1LC3B, FREM1, RFC3, PCDH7, HDIP1, KRCC1,
KCNB1, SYNRG, TIMM44, TXNL1, UBR5, CFAP157, CRTAP, TNFRSF9, ELL, NDUFS2, CD1C, TMOD2, TRIM13, ARX, C1R, ZNF548, COX11, PRKAA2, KRTAP1-3, BZW2, TIAM2, ADH4, VNN1, ZFY, ZNF251,
AQP3, SOCS4, DDOST, UHMK1, RPS20, RWDD2B, SMPDL3B, AKAP11, SMIM15, PRCC, KLHL29, COL17A1, PDE1C, C6orf47, AASS, PRKCA, LPXN, INHBA, RND3, NETO2, CEP76, STARD4, TERF2IP, CYP3A43, LSM5,
BCL2L15, PRR5L, TMEM18, PHYHIPL, AIRE, PKN2, WNK2, CGA, CNTN3, TCL1B, ZNF280D, TUSC1, MACIR, SLC16A6, ITCH, PHLPP1, ARGFX, MACF1, ACSM1, PACC1, SLC6A16, ERMAP, ARL1, GOLGA1, SIX1,
KIF1B, RAB35, SORCS1, PABPC5, PRDM1, TOX3, CCNT2, SPHKAP, MAGI3, POPDC3, TANGO6, KLHL32, NADK2, ADAP2, MTFMT, CFHR3, TSFM, ABRAXAS1, RNF103-CHMP3, GCDH, RHOBTB1, LRRC8C, CIAPIN1, ARHGAP19, ADGRG6,
METTL4, RCHY1, THSD7A, CEP57L1, GPR88, MITF, FAM133B, LNX2, CSMD3, HP1BP3, TMEM132C, GSDME, RLN1, GALK2, FAM53C, DSEL, REEP1, PEAK3, GNA14, ADGRF2P, PRKACB, EFCAB14, SLC34A2, HIGD1A, RECK,
ACADSB, MMP8, RBM15B, DLGAP1, CHMP3, ARL4A, KATNBL1, TXNDC12, PNPLA8, SERPING1, ENTPD7, HSD17B3, FNBP1L, TLL1, ZFYVE16, ZNF623, CHCHD4, P2RY10, CD200R1, KCNH5, ST8SIA4, DNAJC5B, PHLDB2, EIF3I, FBXO28,
ZNF319, EIF2S1, IFIT1, PCGF6, ZBTB34, CAT, TP53TG3C, TP53TG3B, SGK3, UTY, MRPL17, RCAN3, TDRD1, MID2, CITED2, NOTCH2NLA, WDR76, RBMXL1, SLC35F2, C8orf44-SGK3, QKI, TNKS, GLIPR1, SLC68A1, NSG1,
CMKLR2, SERINC1, L1CAM, SPRTN, BRWD1, SASH3, LIMK2, CLEC3A, LTBP1, IPO5, COG5, IL17RB, UBE4A, BATF2, RSL24D1, CAVIN2, SRA1, GIMAP1, IYD, MOCS1, JUNB, DDIT4L, CFAP57, PRPF40B, ADGRL3,
PARD6G, MRPL50, MYO5B, ZNF554, FKBP1A, TNFSF10, USP28, KCNJ1, NFE2L1, SHC4, CENPN, KLK10, MAB21L4, LIN54, RDH10, PITPNC1, IRGQ, PPP1R13B, CABCOCO1, FBXO39, GTF2I, CPZ, DMRT1, EXD1, PI3,
MAPKAPK3, TLCD5, PIK3IP1, PCDH18, RAB31, TRMT5, KIF5B, TRIM32, RASGRP3, CPPED1, TOMM70, FAM117A, ASB15, AGK, ATP6V0E1, GHRH, SESN1, AGTR2, SET, PRKX, SH3GL2, ATXN3, SH3RF2, TDRD3, ZNF793,
XIAP, CYP19A1, IGSF11, AMER3, NCOA2, FUNDC2, TBC1D5, NFATC1, PLEKHG4B, LALBA, ZWILCH, SRSF4, KIF14, CERS3, DNAJC27, MYO7A, PDPR, HPCAL4, DOK3, TMEM26, MYLK, PBOV1, C10orf71, TCTA, FMNL3,
LANCL2, NMRK1, CXCL9, PSMB3, PDE4A, PLXNC1, DNAI2, S1PR1, ESYT3, CCR9, TFDP2, BPIFB4, PAX3, C1QTNF3, ERBB3, VAPA, WDR5B, ZNF614, ELFN2, TMEM192, KDM5B, AIPL1, CDC123, AMD1, GNRHR,
NEK8, PDZD7, CCP110, ILRUN, PIP4K2C, CHM, GUCY1A1, RNF145, DIPK2B, ZNF318, LRRK1, RBBP4, IL22, ZMPSTE24, EIF4A2, EFCAB5, MBNL1, IFT57, JARID2, RTEL1, FASTKD3, CCDC86, FGD6, MBOAT7, KDSR,
PPP1R14B, ERP29, CUX2, RPUSD4, TMEM41B

Gene set: hsa-miR-4796-3p
Link: http://www.targetscan.org/cgi-bin/targetscan/vert_70/targetscan.cgi?mirg=hsa-miR-4796-3p
